# positive regulation of dephosphorylation

Organism: Gallus gallus
Source: Gene Ontology annotations
Aspect: biological process
Evidence codes: IEA electronic annotation

Any process that activates or increases the frequency, rate or extent of removal of phosphate groups from a molecule.

Genes annotated directly (1):
- SRC (SRC proto-oncogene, non-receptor tyrosine kinase): involved in, IEA

Further genes annotated to more specific terms (2):
- IHH (indian hedgehog)
- SHH (sonic hedgehog)

Identifier: GO:0035306
Synonyms: up regulation of dephosphorylation; up-regulation of dephosphorylation; upregulation of dephosphorylation
Parent terms: is a regulation of dephosphorylation; is a positive regulation of phosphate metabolic process
Regulates: positively regulates dephosphorylation
Child terms with annotated genes: positive regulation of phosphatase activity (2)
